# succinate dehydrogenase activity

Organism: Candida tropicalis MYA-3404
Source: Gene Ontology annotations
Aspect: molecular function
Evidence codes: IEA electronic annotation

Catalysis of the reaction: succinate + acceptor = fumarate + reduced acceptor.

Genes annotated directly (3):
- CTRG_01263 (succinate dehydrogenase cytochrome b subunit SDH3): enables, IEA
- OSM1 (Osm1p): enables, IEA
- OSM2 (fumarate reductase): enables, IEA

Identifier: GO:0000104
Synonyms: fumarate dehydrogenase activity; fumarate reductase activity; succinate oxidoreductase activity; succinic acid dehydrogenase activity; succinodehydrogenase activity; succinyl dehydrogenase activity
Parent terms: is a oxidoreductase activity, acting on the CH-CH group of donors
